PMC8375304-Table 5.XLSX-Reactome up-regulated-Unnamed 46
Homo sapiens, Enrichr library Rummagene signatures

Study: PMC8375304
Set type: gene sets mined from supplementary tables of open-access papers
Resource: https://rummagene.com/

Labelled up (10):
DDX39B, PFN2, RPL15, RPL24, RPL26, RPL26L1, RPL28, RPL29, RPS23, RPS3
